Organism: Homo sapiens
Source: Harmonizome dataset DGIdb Drug Targets 2026
Set type: drug
Association: protein-drug associations by data aggregation and curation
Measurement: association by data aggregation

Genes (7):
OXTR, AVPR1A, AVPR1B, AVPR2, ALOX15, MAPK1, CYP3A4

Gene list: RELCOVAPTAN
Link: https://dgidb.org/results?searchType=drug&searchTerms=RELCOVAPTAN
